# NR4A2 (nuclear receptor subfamily 4 group A member 2)

Organism: Homo sapiens
Source: ChEA3, GTEx co-expression library
Content: the 300 genes whose expression follows the factor's most closely across GTEx samples

Co-expressed genes (300):
RNR2, CDIP1, PHYHIPL, KBTBD11, GNAO1, CTNND2, CACNG7, LRRC4B, SERP2, CADM2, YWHAE, FAIM2, MIR9-2HG, ASTN1, VSTM2B, LSAMP, KIF1A, PHACTR3, APC2, PPP2R2B, ARNT2, SCD5, ASPHD1, ADORA1, CASKIN1,
KCNIP1, BRINP1, POU3F3, DCLK2, STMN3, MT3, CELF5, TSPAN7, CPNE6, FAM169A, ASIC1, TTBK1, DYNLL2, ASPNAT, PPP2R2C, CTNNA2, BRSK1, BAALC, LMTK3, REEP2, LRRTM2, ATP6V0E2, SNPH, CCDC106, FSD1,
KIF5C, LGI1, RNF208, CA11, CSPG5, TMEM132A, NPAS3, SEPTIN3, SYT11, CEND1, BEX4, MAPK10, PANTR1, DLG2, ADGRB1, EPB41L1, NLGN3, PCDH9, DEAF1, FAM168A, JPH3, DLG4, CEP15, FAM107A, SNTG1,
GDF1, DPF1, SHISA7, PIANP, ADGRB2, HCN2, NRG3, FAM171B, DPYSL2, CHST10, APBA1, CORO2B, C18orf32, RAB11FIP4, SMIM45, TAGLN3, ANKS1B, MIR9-1HG, RNFT2, BCAN, RUNDC3A, HSD11B1L, ARL6IP1, ACSL6, ELFN2,
CELF4, MAP3K10, KIAA0319, NCAM2, C12orf76, OMG, SCG3, SLC6A1, GABRA2, ADCYAP1R1, AIFM3, ABHD8, CSMD1, FAM219A, RALYL, GPRC5B, KIRREL3, FBXO2, MORN4, WASF3, TPPP, FAM181B, PIN1, MAP1A, PCYT1B,
GDI1, LANCL2, GRIA3, PRKACB, DLGAP3, NDRG2, NOVA2, FBLL1, RGS7, TCEAL5, RIMS4, GDAP1L1, GET1, MDGA2, LINC00641, GPM6A, LINC01114, DSCAM, GDAP1, MAPK8IP2, GRIA2, GRM3, LINC01122, NYAP1, TMEM59L,
ABI2, B3GAT1, JAKMIP2, THRA, ZDHHC22, SNX32, LHFPL3, FRMD5, MAPT, TTYH1, PDZD4, PLPPR5, TSPYL4, ZNF428, TMEFF1, NRSN2, ATCAY, CSMD3, MAP7D2, ATP1B2, TNR, FOXG1, DLL3, B4GALNT4, NIM1K,
KCNQ2, KCNJ9, ANK2, GRIN1, PTPRZ1, FMN2, PACSIN1, JPH4, GABBR1, SCAMP5, CDK5, BEX2, CAMTA1, FXYD7, PGBD5, PEA15, APBA2, RAB6B, MTSS2, POU3F2, NCAN, NRSN1, GNG3, PSD2, LRRC3B,
PALM, GABRG1, GRIK4, CDK5R1, SLC1A3, RAB40B, CRB1, BTRC, FRRS1L, TCEAL7, ALDOC, NGRN, ADCY8, CIT, PAAF1, USP46, RIPPLY2, MT-ATP8, SYT3, KIF3A, ARF3, CPLX1, MLC1, SV2A, CHRNB2,
SFXN5, CLIP2, AMER2, HEPACAM, TERF2IP, KIF3C, CPT1C, SOX2, NDP, HPCAL4, EFR3B, BRINP2, RASL10A, GRID1, ADGRB3, PPFIA2, DNAJC6, KCNIP4, GPM6B, BRINP3, AGAP1, AJAP1, ATAT1, EVI5L, CDH20,
SNN, WSB2, RAB3A, ARL3, DTNA, TCEAL2, HHIPL1, SYNGR3, ATP9A, MYT1L, ASIC2, BEND6, SMIM10L2A, HAGHL, NAP1L2, FBXO41, ZIM2-AS1, MAPRE3, OLIG2, IGIP, STK32C, CPE, CALM2, CTXN2, ARHGEF26-AS1,
CSMD2, MCF2L2, GPR85, RAB39B, JAKMIP1, RUNDC3B, ALDH5A1, TSR2, KCNK4, NR2E1, B4GAT1, ITPK1, KLHL32, CRB2, SEMA6B, PLPPR1, FAM171A1, WBP2, PREPL, NRCAM, PPP1R3F, C2orf80, SLC9A6, GAREM2, LGI3
